microRNA set: positive regulation of natural killer cell mediated cytotoxicity (GO:0045954)
Species: Rattus norvegicus
Database: miEAA, GO Annotations indirect mature

microRNAs (1):
rno-miR-21-3p
